nucleobase-containing small molecule catabolic process (GO:0034656)
Mus musculus, miEAA, GO Annotations indirect mature

microRNAs (7):
- mmu-miR-124-3p
- mmu-miR-125b-5p
- mmu-miR-149-5p
- mmu-miR-17-5p
- mmu-miR-19b-3p
- mmu-miR-26a-5p
- mmu-miR-758-3p
